EXOSC3
Homo sapiens, Enrichr library BioPlex 2017

Set type: proteins that physically interact with the named protein or belong to its complex
Resource: http://bioplex.hms.harvard.edu/

Genes (18):
- C1D (C1D nuclear receptor corepressor)
- CERT1 (ceramide transporter 1)
- DIS3L (DIS3 like exosome 3'-5' exoribonuclease)
- EXOSC1 (exosome component 1)
- EXOSC10 (exosome component 10)
- EXOSC2 (exosome component 2)
- EXOSC4 (exosome component 4)
- EXOSC5 (exosome component 5)
- EXOSC6 (exosome component 6)
- EXOSC7 (exosome component 7)
- EXOSC8 (exosome component 8)
- EXOSC9 (exosome component 9)
- HBS1L (HBS1 like translational GTPase)
- MLLT3 (MLLT3 super elongation complex subunit)
- MPHOSPH6 (M-phase phosphoprotein 6)
- MTREX (Mtr4 exosome RNA helicase)
- RBM7 (RNA binding motif protein 7)
- ZCCHC8 (zinc finger CCHC-type containing 8)
